GO term: negative regulation of signal transduction
Species: Escherichia coli K-12
Database: Gene Ontology annotations
Description: Any process that stops, prevents, or reduces the frequency, rate or extent of signal transduction.
Identifier: GO:0009968
Synonyms: down regulation of signal transduction; down-regulation of signal transduction; downregulation of signal transduction
Parent terms: is a regulation of signal transduction; is a negative regulation of cell communication; is a negative regulation of signaling; is a negative regulation of response to stimulus
Regulates: negatively regulates signal transduction
Child terms with annotated genes: negative regulation of intracellular signal transduction (1)
Aspect: biological process
Evidence codes: IDA direct assay

Genes annotated directly (1):
- torC (cytochrome c menaquinol dehydrogenase TorC): acts upstream of or within, IDA PMID:10411745

Further genes annotated to more specific terms (1):
mgrB
